# P7.ppa

Organism: Caenorhabditis elegans
Source: WormBase anatomy annotations

post-embryonic cell of pedigree P7.ppa

Genes expressed here (33):
- sur-2 (Mediator of RNA polymerase II transcription subunit 23): WBPaper00002286
- alx-1 (Apoptosis-linked gene 2-interacting protein X 1): WBPaper00026869
- mir-84 (ncRNA): WBPaper00025025
- mom-2 (Protein mom-2): WBPaper00028436
- let-765 (Protein strawberry notch homolog): WBPaper00036029
- egl-17 (uncharacterized protein): WBPaper00003045
- mab-5 (Homeobox protein mab-5): WBPaper00001798
- eor-1 (C2H2-type domain-containing protein;Zinc finger protein): WBPaper00005344
- cdf-1 (Cation diffusion facilitator family protein 1;Zinc transporter 1): WBPaper00005255
- lin-36 (Protein lin-36): WBPaper00003632
- plx-1 (Sema domain-containing protein): WBPaper00005257; WBPaper00025240
- lst-5 (C2H2-type domain-containing protein): WBPaper00050572
- dre-1 (F-box domain-containing protein;F-box protein dre-1): WBPaper00029151
- dab-1 (PID domain-containing protein): WBPaper00006219
- egl-18 (Putative transcription factor egl-18): WBPaper00005609; WBPaper00006429
- dep-1 (Receptor-type tyrosine-protein phosphatase dep-1): WBPaper00025197
- sel-2 (Putative neurobeachin homolog): WBPaper00028987 | uncertain, WBPaper00005281
- eor-2 (EOR-2): WBPaper00005344
- pry-1 (Axin-like protein pry-1): uncertain, WBPaper00005278
- cki-2 (Cyclin-dependent kinase inhibitor domain-containing protein): WBPaper00034720
- ceh-20 (Homeobox protein ceh-20): WBPaper00028766
- gon-4 (GON-4-like protein): uncertain, WBPaper00004450
- lin-25 (Protein lin-25): WBPaper00003330
- cwn-2 (Protein Wnt-2): WBPaper00028436
- vang-1 (Vang-like protein): WBPaper00032129
- smp-1 (Sema domain-containing protein;Semaphorin-1A): WBPaper00025240
- ect-2 (Protein ECT2): WBPaper00026774
- pig-1 (Maternal embryonic leucine zipper kinase): uncertain, WBPaper00027680
- ddb-1 (DNA damage-binding protein 1): WBPaper00028868
- daf-12 (Nuclear hormone receptor HR3;Nuclear hormone receptor family member daf-12): WBPaper00004181
- eps-8 (SAM domain-containing protein;SH3 domain-containing protein): WBPaper00027626
- lin-17 (Frizzled-4): WBPaper00002543
- sel-8 (Protein lag-3): uncertain, WBPaper00004207

Identifier: WBbt:0007265
Parent terms: is a post-embryonic cell
